Organism: Caenorhabditis elegans
Source: Alliance of Genome Resources curated wild-type expression

Genes expressed here (3):
- egl-18 (Putative transcription factor egl-18): (Nematoda Life Stage, in situ reporter) PMID:11532911
- elt-6 (Transcription factor elt-6): (Nematoda Life Stage, in situ reporter) PMID:11532911
- ten-1 (EGF-like domain-containing protein;Teneurin-1;Tox-GHH domain-containing protein): (Nematoda Life Stage, in situ reporter) PMID:15936327

Structure: ABpraaapppap
embryonic cell
Identifier: WBbt:0006657
Parent terms: is a apoptotic cell; is a embryonic cell
